# Golgi-associated vesicle (GO:0005798)

Organism: Drosophila melanogaster
Source: FlyEnrichr library GO Cellular Component 2018
Set type: genes annotated to a Gene Ontology cellular component

Genes (29):
bai CG31787 CG32069 CG4293 CG5510 CG7011 CG9308 CHOp24 deltaCOP eca ergic53 g Grasp65 Grip Lerp loj nac opm p24-1 p24-2 PAPLA1 Rab11 Rab8 Sec23 Sec31
Slh sona syd Yif1
